Phenotype: Small abnormally formed scapulae
Species: Homo sapiens
Database: Human Phenotype Ontology gene annotations
Identifier: HP:0006584
Synonyms: Small abnormally formed scapula; Small abnormally formed shoulder blade
Parent terms: is a Hypoplastic scapulae

Genes with this phenotype in their diseases (2):
- FGFR3 (fibroblast growth factor receptor 3): thanatophoric dysplasia type 2 (OMIM:187601); thanatophoric dysplasia type 1 (OMIM:187600)
- SOX9 (SRY-box transcription factor 9): Campomelic dysplasia (ORPHA:140, very frequent)
